Gene set: HNF1B
Species: Homo sapiens
Database: Harmonizome dataset JASPAR Predicted Human Transcription Factor Targets 2025
Description: HNF1 homeobox B. This gene encodes a member of the homeodomain-containing superfamily of transcription factors. The protein binds to DNA as either a homodimer, or a heterodimer with the related protein hepatocyte nuclear factor 1-alpha. The gene has been shown to function in nephron development, and regulates development of the embryonic pancreas. Mutations in this gene result in renal cysts and diabetes syndrome and noninsulin-dependent diabetes mellitus, and expression of this gene is altered in some types of cancer. Multiple transcript variants encoding different isoforms have been found for this gene.[provided by RefSeq, Sep 2009] (NCBI Entrez Gene Database, 6928)
Link: https://ncbi.nlm.nih.gov/gene/6928
Set type: transcription factor
Association: target gene-transcription factor associations predicted using known transcription factor binding site motifs
Measurement: association by computational motif search

Genes (2499):
H4C15, AKAP17A, TMEM225B, H3C7, DSCAM, API5, OR8H2, DDI2, GALNTL5, CD160, MTO1, CGAS, CACNG8, AKR1C1, KLRC4-KLRK1, GRID2, FABP9, TMLHE, TTC1, OPN3, HEBP2, TERF2, PCDHA8, SLCO1B1, CCDC172,
OR5D18, KNL1, KRTAP3-2, TFEC, DRC2, OR2L2, SLU7, GYPE, CCDC54, SLC25A46, CARD6, CUBN, ERICH2, SLC22A10, KLHL41, SPMIP10, MBNL2, CRLF2, THEMIS, PP2D1, LY6G6F, RNASE9, CYLC1, PCDHA6, UGT2B28,
PNKD, HTR3E, CXXC4, OR8U1, TLCD3B, DHRS9, H2BC4, SDHAF1, TRIM15, MCTS1, OPN1MW3, COPS2, STAT4, OR8J3, RAB9B, FUNDC2, KLB, AFM, COL28A1, CFHR4, GOLGA8T, GOLGA8H, VN1R5, IL36RN, SLC18A1,
CLEC17A, PFAS, ATP5MGL, PCDHGA11, CYLC2, HEPH, BCKDK, FPGT-TNNI3K, IMPG1, ZNF879, ZNF93, AMY2B, A1CF, FER, GLB1L3, STRADB, RNLS, SOCS4, TMPRSS11F, EIF4EBP2, ATG4C, IBSP, UGT2B10, GLMN, COQ10A,
ITFG1, RB1CC1, PYROXD1, TAFA2, PLSCR5, ULBP2, AMPD1, DYNC2LI1, SPTA1, ACMSD, GABRA1, LIPI, GSTA5, CPNE2, SLC5A12, GMNC, NBPF19, FGF12, LYZL1, FGB, CD200R1L, PBOV1, CLDN10, MNAT1, SPINT4,
OR4P4, TRPA1, VPS72, GIMAP2, OSTN, ZFAND2B, IL20RB, SERPINB10, MUC4, FAR1, VAPB, RFC3, GOLGA8N, PLA2G4A, COMMD3-BMI1, TM4SF5, BUB1B-PAK6, SMARCAD1, EYS, ACER3, MMRN1, DOT1L, RRH, CLEC2D, AK4,
SSU72L3, OR2L3, DUS2, GLYAT, LONP2, SKAP2, DSG4, KLRC4, ZRANB1, BCO2, FRRS1, PCDHGA9, HFE, GALNTL6, IL3RA, LPL, SPATS2L, OR6C76, MIURF, GPR22, UGT2B4, TMPRSS11B, PTTG1, HTR1F, MLST8,
RIMBP2, EBLN2, OR6C75, CLDN23, OR6C3, NECAP1, PITRM1, ST3GAL4, LIPH, FIBIN, SULT1E1, ANXA13, TMEM72, CFHR3, MAPRE2, GSTO1, SLF1, BMX, OR4C15, NPIPA5, CAVIN4, CXCL10, ADH1A, OR7D4, IQCJ,
ZBBX, STXBP3, MRPL54, SLC22A5, OR8I2, GIMD1, GOLGA8J, TM9SF4, RGMB, SYVN1, FNDC7, FCRLB, HAO1, SMYD1, RAB33B, KRTAP20-4, PGBD1, SLC34A2, ANGPTL1, PIK3C2G, OR4C11, ABCA10, OR6C2, AP1AR, CTLA4,
USP20, ABCB1, HYAL4, BMPER, BRIX1, RGS1, VPS45, AWAT1, PDK4, RXFP2, OR4S2, BAAT, LMOD2, LIPF, KLRC1, SOSTDC1, ZNF331, OR10AG1, TMEM17, RIPOR1, DKK2, OR2L5, BCL2A1, LCA5, SULT1B1,
ST6GALNAC5, LRRC70, TOX4, MAGED1, CHMP7, GCG, KIF3B, GNAO1, ZC3HAV1, OR5T1, ABCA9, CLDN6, DMTF1, COLEC10, CDH19, DTX2, SCHIP1, ODAM, NKAPD1, OR5P3, MED21, FMO4, SCN3A, PHOX2B, PCDHA5,
OTUB2, PORCN, LRRC28, OR4Q2, LYRM9, OR52N4, FAM151B, SELENOI, MLPH, BABAM2, OR4M2B, BPNT1, OR4F15, PCDHGB7, ATP6V1G3, ZIM3, DRICH1, TEX47, KLHL6, DYNC1I2, RCOR3, MMP26, OR4K17, UGT2B15, NNT,
TECRL, XPOT, FUZ, WDR17, SSU72L5, TRIP4, PCLAF, FOXG1, ZNF770, TRIM22, RPGRIP1, PKD1L2, PPP1R15A, CD274, VWC2L, LRRK2, SSBP1, PNLIPRP3, SLC26A7, GAPT, MUC15, GPD2, PSMA6, MRPL37, TSLIG3B,
NAPG, IFNA16, EPYC, PDHA2, EYA4, JHY, MAP3K4, DACT1, BMP4, OR14J1, CCDC152, IFNG, BRMS1L, MEF2C, PPFIBP1, TMC5, COQ7, ADGRL2, GLYATL3, NLRP4, ANXA10, BCHE, KRTAP20-2, GNG5, CCT2,
ZNF880, ABCC11, HSFY2, HLA-DOA, LRRC31, SPINK1, TSPAN19, LRRIQ1, NPVF, OR51A7, RRAGB, OR6K6, ALG13, APOOL, OR52J3, NIP7, GYPB, DRC8, TDP1, ECSIT, NUBPL, AGTR2, LOC100996750, RPL23A, RAB34,
ADH7, TRPM8, CYP4A22, KRT77, ZNF66, PTRH2, OR13C5, MGP, MAGED2, SLCO1B3, TPH2, DEFB112, TUSC3, KAT14, P2RY12, CHIC1, GUCY1A1, OR2G3, OR6Y1, CST8, PTGFR, FCRL4, SEC24B, KRTAP22-2, SERPINB8,
SCYGR3, GOLGA6C, KDM4F, ASB17, ASB11, PMEL, DGUOK, NOX3, OR8B12, OR52H1, H2BC9, KYNU, TRAT1, BCO1, CLRN1, VSIG2, GDA, IGF2R, LINC02762, ESD, ZNF554, S100G, ARMCX5-GPRASP2, MPZ, UBAP1L,
ZNF486, GALNT1, CR2, LRRC39, SSU72L6, IL17F, ATF7IP, TERB2, TMPRSS15, NLRP2B, CEP290, TAX1BP1, OR2A7, GARIN1B, ADAMDEC1, HECTD2, EXOSC3, DNPEP, TULP2, CYP3A5, CLRN3, ARSG, OR8H3, KRTAP19-6, COX7A2,
OR52K1, KRT24, METTL17, NAT8, ANO3, ZFPM2, OR5AS1, ACSM3, GRM3, ARHGEF33, POLR1B, NAA20, MINDY4B, IZUMO2, TRIB3, EIF3C, ARL14EPL, MGAT4A, SUMO4, FAM240B, KIF20B, SUV39H1, ANXA9, ZC2HC1B, CCDC74A,
CREB3L4, PRDM9, DMRTA1, KRTAP21-3, REG1A, PABPC5, SNX7, ABCA6, FRS2, FDCSP, SLC38A1, GJA9, RPA4, OR10G8, TCN1, IAH1, P2RY13, IFNA1, IL18RAP, RIN2, MYRFL, RUNX2, GOLGA8S, GOLGA8F, SRSF8,
ACLY, OR5AK2, RFPL4B, UBE2E3, OR6C65, ADAM21, COX16, SYNJ2BP, SYNJ2BP-COX16, TMEM52B, OR1B1, STRIT1, TTC8, ANAPC16, HEPACAM2, GNAT3, GJA8, USP25, NXT2, HSD3B2, ZNF484, KRTAP25-1, KLHDC1, ASPN, SLC22A9,
MEP1A, ITGB5, MIER3, DYNLT5, DNAJC12, RYR1, ERC2, CLDN12, B3GALT5, OR4K2, CTAGE8, GRAMD2B, SPMIP7, TEX101, HTR2B, OR2T5, DLC1, DHDDS, CSGALNACT2, HIVEP2, OR4K14, PCDHA12, KCNK2, OR10Z1, TRIM51,
STX11, OR5I1, YIPF4, RBMXL2, FGFBP2, OR14C36, ARHGDIB, GHRHR, OR51Q1, CALM1, FFAR4, FABP4, OR52E5, OR5T3, TMEM98, MRPL47, NDUFB5, SPDYA, GEMIN2, CFAP91, VRK1, TOGARAM2, CLNK, TXLNB, WFDC10A,
C1QTNF1, TMEM139, PPP1R16B, CATSPERB, TRMT11, TM6SF1, MYLK4, OTOGL, PCDHA3, OR6N1, KIAA0513, ZNF136, DEFB131A, ANKFN1, DUXB, SKA1, OR4N5, NKAPL, NEBL, RTCA, TMED6, TAAR9, FETUB, TCEAL4, SMIM30,
TAS2R10, UGT2A2, NPFFR2, ZNF433, NLRP11, NAALAD2, IST1, LRRC37A3, CPHXL2, PCDHB16, EIF2S3B, AGO3, GTPBP1, RNF128, C8A, CDC73, DORIP1, MMP12, PPIG, SPINK6, OR4C6, NR5A2, KMO, UGT2A1, OR2T6,
SLC39A12, RPAIN, RIOK3, FABP2, TMEM191B, GULP1, ZBTB40, OR9A2, RDH12, KRTAP9-4, RASSF6, FGA, LRRN4CL, FAM13B, GJE1, REG4, IGSF6, UGT2A3, OR4C16, ADRA1B, DNM3, STEAP2, TRAK2, HTATIP2, NR1H4,
COL4A2, OR8J2, LECT2, SLC4A4, DUXA, CPA5, SNRNP70, OR4A47, SLCO1A2, SMIM10, ZNF596, IFI44L, OR2L8, TMEM178A, ARHGAP15, LGSN, NOX1, SLC19A1, ADHFE1, GLRA2, ZCCHC3, RIMS1, HMBS, VTA1, ZNF705A,
MMP10, OR2K2, PLCD4, ZAR1, KRT28, TJAP1, SMU1, UTS2, ANKRD37, SPATA9, OR52I1, ICE1, GTF2H2C, SGK3, SMAD1, IDO2, TAAR8, USP43, COMMD3, APOH, FKBP7, CPB2, ANXA1, TCEAL1, MRPS30,
SPINK13, OR10A4, BRIP1, TMPRSS11E, PCSK1, NLRP8, CRISP2, PLN, LRRC69, SGF29, GPC6, RNF11, MFN1, LY6S-AS1, H2AC11, RNF19A, TMEM86A, OOSP4A, LARP7, ZNF670, CHD3, ZFP1, DNASE2B, IFNA13, GPR85,
ZNF502, OR11H1, OR11H12, KRTAP4-5, RAPGEF4, RSL24D1, OR10T2, KLHL4, SCG5, PM20D2, CSTA, ATG10, OR4K5, LIPJ, IARS1, XAGE2, TNFAIP6, EFCAB3, MISP3, SGPP2, NFILZ, NIPSNAP3A, GPR149, ABCF3, UBQLNL,
CD53, RFPL4AL1, RFPL4A, TM4SF4, LRRC2, ERCC1, TCERG1, MSS51, TLN1, MRPS27, SLCO1B3-SLCO1B7, IL21, OR52D1, FYCO1, SLC25A33, PTPRC, NBDY, SPX, GYS2, LRRN3, AFTPH, HSPA2, ELMOD2, CLEC10A, CRLS1,
SPATA16, IL9, FUT5, UMPS, CNTNAP2, OR2M2, CFAP126, ZEB1, LMOD3, SLMAP, KCNA10, KRTAP4-1, FAM47E-STBD1, KDM1A, TEX46, PRAMEF26, KERA, NOX4, IL33R, IL18R1, TTLL3, ZSWIM2, OR2T12, SLC6A2, CD84,
AMY2A, YY2, ZNF345, TRIM24, OR5K2, OR56A4, KCNE2, OR4K13, IGIP, SPATA31E1, MICAL2, ZACN, GOLGA7B, TMPRSS11A, GNG11, SLC44A5, RASGRP3, OR2T10, OR5H1, CBLIF, CTXN3, KLRC3, SLC25A38, LMO3, RADX,
CD200R1, MTMR2, PCDHB8, MNDA, ZNF397, ZNF90, HEATR4, DPPA2, OR56B4, OR9K2, GALNT5, HEMK2, BTG4, STK16, GLB1L, S1PR1, MAPKAPK2, OR5D16, GPR52, GRIA1, CLEC4E, ZBTB10, SRD5A3, ACSS3, POU2AF2,
SLC35A1, SERPINI2, GMNN, KRTAP21-1, DGKB, ZNF500, KLHL15, SLC22A14, NR2F1, CALHM4, GNRHR, CCDC70, RPS21, OMD, COL14A1, TMIGD3, CALD1, POLR2D, AREG, STAM, CASP14, NPIPB3, NPIPB4, RGS18, IFT122,
ZSCAN9, OR4Q3, ETFRF1, DNAI7, SGCA, ZCCHC13, BCAS2, DPF2, CCDC126, OR1S1, KRTAP19-4, ATF6, CYB5R2, OR6F1, DEFB130A, DEFB130B, TRIM13, ANKRD30B, LRFN3, AKR1C8, FRMD7, RIPOR2, CAPN7, CCN5, FGG,
SLC44A2, NECTIN3, ACBD5, PKD2L2, KIFBP, TYR, SNTG1, NPR2, RGS3, TAAR1, VCX, ETS1, ARL4D, ARMH3, GPR65, PBX1, DYNAP, ABCC1, EVI2B, HRNR, L3MBTL1, EPC2, PREX2, ZBTB33, ELMOD3,
CXXC1, VSTM2A, CSNK2A2IP, MTERF1, CXCR1, STAP1, OR6C6, TRIM49D2, PLPPR5, BDH2, KRTAP19-7, RXFP1, ARSH, SPRY3, ECM1, INPP4A, PRR20E, OR10R2, NFKBIZ, CSDE1, ANKRD42, MTMR1, ITGAM, MYH4, RPAP2,
NR2F2, TRIM43B, SLC71A1, PCDHB13, UBE2A, FLACC1, SLC15A5, HTR4, IL22RA2, ALG10B, FAM184A, GTPBP8, DNAJB6, PGCKA1, DDX53, OR2D3, FUT8, PCDHB14, CPE, IFNA14, G6PC2, AGR3, PRC1, ATP2C1, SENP6,
LY6G6F-LY6G6D, FIGN, SAP30, LMOD1, OR6C74, MAT2B, UGT1A3, RGS21, ANGPTL3, MIX23, F13B, SLC26A3, SPRYD4, CCDC198, AMBP, USP53, CYP1B1, SAMD9L, MRPS17, OR5AR1, FUT2, ARG2, PRKG2, SLC13A1, NDUFAF5,
PLA2G4E, ANKRD53, FSTL5, ZBED1, OR13C9, CNTNAP4, DNAL1, SERPINA7, ZBED6, ZC3H11A, ZBED11, CSN1S1, CTXN2, TRIM64, SCGB2A2, RAG2, G3BP2, TLR4, OCRL, METTL21C, OR11H7, OAS2, DEFB114, POLR3F, OR4D6,
PNISR, IREB2, EGF, OR1Q1, PCDHGA10, NDNF, CLEC1B, BTNL2, INSC, OR6M1, DUT, VSIG1, NICN1, TIMM50, PLG, PGAP1, SOAT2, DEFB113, TTK, PLA1A, ZNF138, HNRNPA3, FBXO4, ZNF577, USP32,
MEST, APOBEC1, KBTBD2, ARTN, OR13C2, MDFIC2, TMSB10, NPRL3, ITGB1, MMP2, POLDIP3, FAM90A10, FAM90A19, KLRF1, RBM25, SORBS2, OVCH2, DNAH11, UGT2B7, ZNF366, PCDHGC4, TINAG, ATP2A2, OR4K1, VN1R2,
CYBRD1, SNX12, C1QB, GOLGA6D, GOLGA6B, KRR1, KRT26, ZNF99, MS4A2, DMAP1, TTC36, CABIN1, OR9I1, OR56A5, CCDC82, JRKL, CNN2, FITM1, KRT23, P2RY10, DDR1, PJA1, RNF222, PSMD7, TMEM101,
KRTAP6-1, CCDC80, ROCK2, GLIPR1L1, CDK8, ANO5, CD226, PSPH, CASP12, CT47C1, SLC22A13, CLEC5A, CD83, NF1, MYH15, DHRS2, SIKE1, SPTLC3, RGSL1, JAK2, COBLL1, MPV17L, USH2A, ZNF107, ASDURF,
KIF16B, PAGE4, PPAN-P2RY11, STAB2, CAP1, PTPN13, ZDHHC2, OSBPL1A, IL4R, FAM107B, OR51F1, OR5L2, ENPP4, HSD17B2, CELA2B, PBLD, RPL34, PTPMT1, ZNF536, INO80B, FBXW10, CIITA, KCND2, ZNF595, LPA,
OR52B4, RHEX, POC1B-GALNT4, SNRNP48, SIPA1L1, GINM1, CYB5R4, PIK3CG, CENPW, HAUS6, SP8, SS18L2, SEC23B, CHL1, CDC42SE2, GMEB1, MT1HL1, OR5H6, SMIM17, CNKSR2, PCDHA2, PPP1R9A, PDE8B, TMEM106A, STARD3NL,
HEATR3, BICRA, SLC5A2, SLC6A7, OR4D10, GFRA1, PCDHA1, CPLX4, LUM, PRAMEF14, PRAMEF13, YAE1, KITLG, PEX5, RMDN1, CPNE3, TJP1, PLEKHG1, ANKRD66, CDK1, HKDC1, DCAF11, SPACA1, IFNA8, TCHHL1,
ARHGEF9, RPS4Y2, UGT2B11, OR9G9, ZNF728, TOP2A, YAP1, LIPK, ZNF608, TENT2, SLC27A2, PKN2, PTTG2, OR56B1, TRIM39-RPP21, OR2T11, MSTN, CLEC2A, SRFBP1, ZKSCAN8, KCTD3, EMB, USP5, PRR23D2, ZNF208,
PCDHGA1, WDR19, BZW1, EMC1, LSM6, ARFIP1, BTN3A3, CHURC1-FNTB, ETDC, CER1, MYH10, TNIP3, SELENOT, RGL4, SETD1A, CA1, MTG1, CFC1, MMP27, BCL2L15, ASIC5, RPS3, TNKS, CHD8, PAPOLG,
SGIP1, CHMP2B, SOX6, VCX3B, OR13H1, TMT1A, PIAS1, DEFA3, PPP1R3A, MMAA, DCN, VNN2, H3-3A, KRTAP3-3, EXOC3L1, AKR1C4, OR2T4, NSG1, COX15, CCDC181, LINC02893, SPDL1, NPPC, TNFSF13B, ALOX15B,
SP140, CD40LG, CYTIP, GKN2, RNFT1, AGFG2, ARL14, UBASH3A, KRTAP2-3, DEFA1B, DEFA1, CRYGS, LEMD3, OR1L3, CHCHD5, KLHL7, ZNF114, TTR, SUMF1, EFCAB5, RPA3, ARHGAP11B, SMC5, SPART, SANBR,
OR4C46, ARHGAP33, AK5, PALS2, BMPR1B, SAMD9, LAMB1, OR2L13, TTC23, ITGAD, MRS2, ZBTB35, PGAP4, DPYSL5, ARL13A, RAB30, CRNKL1, FAM153A, INVS, LRIT3, OR56B2, OR52A5, KCNS3, GPR171, PCDHA13,
CRISP3, GRHL3, DNM1L, CYP4X1, ZNF396, OR10A7, NLRX1, OR10W1, TMEM31, MED6, GAP43, ATXN1L, SHQ1, CFLAR, AGMO, TAF13, KRTAP13-3, OR5A2, PSKH2, OR4L1, WFDC2, ECM2, CPA4, THG1L, GSPT2,
TLL1, MAN2A2, RCBTB2, GRXCR1, IGSF9, FMNL1-AS1, SFXN4, OR5W2, TAF1B, SPATA31D1, GPSM2, MS4A13, NOTCH2, GALNT3, FILIP1L, ZNF729, OR51E2, OR51C1, MACIR, CENPQ, MMUT, FANCD2, TIGIT, KCNJ16, ST18,
PLAAT1, COL5A2, TRIM51G, LRP12, ZNF621, FAM8A1, SNX24, MEI4, COPS3, CASP8, NDUFV2, RTL9, ATXN7L3B, ARPP21, ZNF547, SPATA31D4, SPATA31D3, FKBPL, EHD4, PRR27, REP15, ATAT1, UQCC1, SLC25A26, CREB5,
NXPE1, OOSP1, GPRC6A, TAS2R7, MBD3L4, TMEM236, DPP10, HOATZ, ABCE1, RBBP5, ZNF251, COL6A5, PTX3, TAS2R20, ANK2, SULT1C3, BNIP3L, NT5E, ZNF181, FUT9, GTSF1, ADIG, ODF2, OTX2, KRT27,
VDAC3, KRTAP4-9, POLR2K, AMTN, TRMO, CR1L, SSTR1, SPINK8, TCAIM, INPP1, BTK, RPL36A, LOC101928965, H2AP, SMUG1, IL12RB2, CFAP299, LYG2, SULT1C4, ACKR4, ZDHHC23, KLRC2, OR5D14, CHGA, TUBGCP5,
CYP2E1, OR2G6, IMMP1L, EHD2, RMDN2, OR6P1, OR5T2, KANSL1, PIAS4, TMEM141, ZNF354B, SLC9C1, INTS6L, GALNT8, RBP4, PFKP, FAM221A, DLX1, HMGCR, FAABTP, MAGOHB, OTUD6B, TEAD1, SLC16A9, RBP3,
FAM133B, PLPPR2, RAB11A, PCDHGA7, NXPE2, SPDYE8, EXO5, THBS2, OR6A2, MRPL48, MSR1, PDE7B, HRH4, DEFB134, RPL21, SNAPC3, CBLL1, DOP1A, PSMB2, NME2, EFCAB11, TMEM41B, TYRP1, SLAMF7, CHD1L,
SASH1, CCDC7, IFNA7, PRRX2, NCOR1, IPO5, GIMAP7, TM7SF3, ST8SIA1, ZNF426, OR10H2, FGF7, C3AR1, CNNM1, FAAH2, NTM, IFNA2, MYOZ2, NUGGC, MLIP, KIAA0586, OR2AK2, DNAJC10, ZNG1F, CCDC61,
HEXIM2, IFNA10, B3GNT5, OR5D13, SLC38A11, NACA2, DEFB108B, TBC1D23, CFH, PCSK2, ZFY, SLC36A2, OR5AU1, CTRC, ITGA4, EFCAB13, HIF1A, TRIM61, PPP4R4, PCDHGA2, AADACL2, SSBP3, ANKRD22, XRCC4, ZNF691,
SLC2A2, S100B, POLR2G, KRTAP4-8, DISP1, RRAS2, MED28, SWT1, LIX1L, OR4M1, STIL, NFKB2, RND3, HSFY1, MMP7, OR51B2, HSD17B13, TGIF2LX, PALLD, PCDHA10, MYADM, SMR3B, CHAF1B, ABCB5, LRRC30,
ANKRD33, OR51L1, OR2T2, PSG11, GSTA3, OR52E4, ZMPSTE24, OR1A2, C1QTNF7, KPNA2, GZMK, TDO2, MRPS33, PDHX, ATP11C, CRB1, CHPT1, WDR76, MFAP1, ZNF587, B3GNT6, SPINT1, ANKRD36, SSB, RANBP17,
METTL3, KLF7, PTHLH, SATL1, ZNF711, ZNF614, PYHIN1, SYT1, GABRR2, RTN3, IGFL4, CTNNB1, CASP1, A2M, HTR2A, SRPK2, SPRY2, TCEAL6, CMTR1, RNF17, THSD1, PCNX4, BLID, ABHD5, GPR183,
HAS2, ANTXR2, NOL11, OR4F17, KRT222, NR2E3, SYTL5, SH3BP5, ITPRID1, SPATA17, PSG8, LMNB1, PRDM7, LYN, MYZAP, WDR26, POU1F1, INTS8, TCEANC2, TMEM35A, SPC25, PIH1D2, KCTD15, CA3, OR2C3,
DAPL1, PFDN4, TRIM55, RPGRIP1L, ANKRD44, SLC16A12, CCN6, PTCHD4, VCAM1, TDRD1, FPR1, POSTN, NTS, PCDHB5, OAS3, TOR1AIP1, TP53RK, OR6C1, FNDC3B, LRRC9, OR8D1, FAM177A1, HPGDS, SLC35A5, DRD3,
KCNH5, GBP7, OR2T33, TRAF1, CTSC, TXNDC9, BCAP29, DEFB131B, COPS5, CREB3L1, GPAM, TRMU, EHD3, ZNF510, KIR2DL3, MOCS2, TUBAL3, OR3A1, OR4K15, PCDHB7, OR11H6, PAPOLB, REXO2, H2AL3, NYAP2,
KTN1, ZCCHC2, GSTM1, TM2D1, PKHD1, PRODH2, SLC10A2, BCL11B, GLTPD2, SLC25A18, FAM168B, NAALADL2, KCNJ2, PITPNC1, NCOA7, NR1I2, GSTM5, FAM110A, PGC, CDH9, CEACAM18, PMM2, ZFP37, U2SURP, FBXL5,
NUP133, EXOSC10, UGT1A4, ABCA12, AAR2, PIMREG, ZSCAN32, PCDHGA5, OR10G9, APBB1IP, TMPRSS11D, SEC13, MAP1LC3B2, CSRNP3, FOXC2, PLGLB2, MS4A4A, KCTD5, CHIA, KRT12, SLC17A1, CDCA7, NPIPB7, PAQR9, SLC25A23,
TBL1XR1, AQP9, RASSF7, LMNTD2, FAM174B, NPIPB11, STK31, GADD45GIP1, RALGPS2, OTOA, PDE6H, SEMA3A, DNHD1, IFNE, SLC18B1, COPS8, ASCC1, FAM227B, PLEKHG3, SEC14L3, OR4B1, GBP2, PGLYRP2, SEC24A, PLS1,
PCED1B, ZBTB38, NAGK, PCCB, NPM1, DTWD2, MARVELD2, CCR2, KLF5, PLCL1, ATMIN, ENTREP1, ARK2C, GNL2, TANGO2, ARVCF, ASB9, TRAF3IP2, NBEA, POLD2, AKR1B10, ACVRL1, KRTAP6-2, KIFAP3, ATP6V1G2,
MSH5, CARHSP1, FHL5, POLR1E, CCDC66, FABP1, GNE, PPARG, SPCS3, KLHL38, NEUROD4, MRPL40, RPL35A, LYPLAL1, CYP4B1, VKORC1, RAD50, ZNF710, KRT20, DEFB103B, LGI1, SPZ1, PLAAT4, WASF3, NOX5,
HOOK3, TMEM252, TMOD1, RAB4A, UBR3, LCN9, PARP15, NAA40, PEX7, ATP6V1F, CCT6A, ZNF878, EBAG9, SEMA3C, GUCY2F, PLEKHA8, FMC1-LUC7L2, FAM3C, PRCP, RAB12, MYO16, GARIN2, ZNF558, MBD3L1, OR2B6,
CDH18, PGM1, NUBP2, CSRP1, OR2A2, STK4, MRPL50, INPPL1, TRO, SLC17A4, RTL8C, PPP3CC, ADAMTS13, WNT16, ANKEF1, TAAR2, FBF1, ADH6, BICDL1, EPHA3, ADD3, EPGN, CRYBG1, IRF1, PRKAR1A,
ASB4, TMEM272, TRAPPC3L, CRYAB, PTH1R, SPMIP8, FAM86B2, CENPO, BTBD3, CEP41, TBC1D21, TRIB2, GATM, AFG2B, FANCC, HS6ST3, BCS1L, MTARC2, SLC11A2, ASB14, FANCL, PRORP, LRRC19, KRTAP9-8, HAUS4,
BHMT2, DNAH8, KRTAP9-3, MUC19, SLC17A2, ZNF268, RPS6KB1, TUBD1, CENPF, ACE2, CD300E, H1-4, H2AC25, REG3G, RMND1, DCPH1, WDR43, SMIM47, RPL17-C18orf32, RDH8, NREP, TDRD7, TUBG2, RASSF9, TBR1,
TMPRSS7, FSHR, CR1, NTNG2, DNAJB2, SMIM18, RAB6C, TGFBR2, MTUS2, RAB2B, TLR2, DEFB107B, EXOSC8, CP, HIF3A, NDUFS4, VIPR2, TYRO3, HOXC11, NRM, TBX2, MOGAT1, RGPD1, YTHDC2, PCDHB15,
MLH3, ATP8B4, TMEM9, TTC23L, ZNF676, EXT2, MORC1, CTAGE15, LMAN2L, RPS7, OR4A5, TMEM156, GALNT15, SIRPA, RPE65, SAXO1, RRAGA, OR13A1, IMPG2, CDCA3, PCM1, PRP4K, SLC7A13, LMO7, LSM12,
GFRAL, IVD, CLTC, TDRD3, MGA, LRRTM3, ARL8B, EI24, FAM20B, CFI, GARS1, GLRB, ORC5, DBF4B, NFIA, SPATA25, CAMLG, EXOC4, SULF2, NIPAL4, DIPK1B, CCDC91, KRT39, MCCC2, TRHDE,
KIR3DL1, ACTR3B, SBDS, NUDT7, FAM181A, TSACC, SH3D19, CAB39, ZFAND3, SERPING1, CD163L1, PRAMEF8, SPATS2, MDFI, SNRPN, NCAM1, VMP1, F11R, UFL1, UQCRC1, MARS2, TFB1M, DLST, OR4D11, EIPR1,
KCNMB3, ANKDD1B, ZNF480, SHLD2, MAPK6, ITGB3, HSD11B1, CBLN2, KRTAP1-1, AGAP4, ARID2, RASA2, NUB1, ZCRB1, SLC35A3, SH3YL1, PRRC2C, LCT, TAS2R9, NAP1L2, KRCC1, WIPF2, CCDC169-SOHLH2, TCEANC, L3MBTL3,
FLG, AMN, EPS8, OR52E1, GPR87, FAM228B, SF3B6, RNF180, VHL, PSMA3, TLR10, SDR42E2, MYL2, CCR5, THBS1, KIF2B, ADH1B, OSTC, CDK7, OR5AN1, OPN5, STK35, STX7, NLE1, LIX1,
FBXL15, PTPRM, MAST3, ATAD3C, CLDN18, LIN9, CHURC1, DKK1, STRIP1, LHX8, SEL1L, FASLG, DEFB103A, OR4N2, TBC1D8, CNOT11, COX7C, L3MBTL4, PRKAB1, CSTF1, HABP2, SPMIP11, SMPD1, MRTO4, OCSTAMP,
RNF2, HSPA13, GFI1B, PSMC6, TRIM42, NMBR, CFAP44, CLDN25, ERCC4, OR8H1, CDK15, ZC3H11B, PPP1R42, TAFA1, RTF2, ZNF765, CNGA3, OR8K3, GCNT3, GABRG2, FAM237B, PAGE2, PAGE2B, SLAMF6, GLRX,
PDPK1, LIMCH1, TMEM125, HOXC4, ELP2, SLC39A6, GPX6, CLEC7A, RPSA2, SLITRK1, ACOT12, MOG, PPM1D, OR2T1, NMS, ACOT1, IFT52, PCDHB4, NAIP, CPNE4, GUSB, CXCL9, CYBB, OR5B21, ZNF25,
TASP1, TENT4B, TEKTL1, ALG14, TSHB, ZNF117, ERV3-1, OR13C4, ACSM2A, TAS2R8, ZNF625, PRSS23, FPR2, PRAMEF7, DDX27, TLN2, SLC60A2, VRK2, USP30, GXYLT1, TMEM174, PPP1R36, TAB3, DDX60L, CRB3,
TSC22D2, NPIPB8, YIF1B, NLRP10, TREML1, ASCL4, TRIQK, RAB27B, HBB, PABIR1, RUNX1, SUN5, UTP20, GPD1L, ENPEP, SHPRH, KRTAP9-7, NEU3, UTP14A, CDKL4, PLA2G2A, ACSM4, GDNF, SCN9A, HERC5,
NUP205, OR52K2, FAM216B, AKR1E2, MON1B, SLC25A36, APOL3, ENPP6, DYNC1LI1, RRP15, TBC1D22B, TMPRSS12, OR2M4, LCLAT1, SERTAD4, FABP5, ZNF431, CUTC, SEZ6, ARL14EP, ICA1L, TGFBR1, NPL, SORT1, UTP6,
CASS4, UGT1A7, CDK6, OR13G1, FBXL2, NUSAP1, KRTAP21-2, HTN3, MFAP3L, UBE2T, OR51B4, OOSP2, NANOS3, SLC28A2, ADAD1, PGM5, LSG1, TMC7, DEPTOR, APOC3, TEX19, GTF3C6, TMEM126A, CTSO, GYG2,
OR5AL1, HAO2, KCNV1, COXFA4, PFKFB2, AOC3, THNSL1, MSANTD3-TMEFF1, SH3BGRL, QKI, CRIPTO3, IQCF5, PCDHGB5, MSI2, HAS3, HNRNPA1L2, LUC7L2, RANGRF, SPSB1, METTL14, P2RX5, PRKCH, KLHL8, TIGD4, KIT,
PACRGL, RPS24, NUDT1, MRM2, OR9H1, PDCD6IP, CTIF, PRR32, MAB21L2, TAC1, ETDB, TMEM64, NECAB1, SFT2D2, VWA2, SPESP1, MTNR1B, AZIN1, SNIP1, SLC1A3, OMG, WDR12, UHMK1, FAM110B, LOC105378220,
KRTAP7-1, OR2Z1, CLPTM1, ZNF85, RTP1, DYTN, SOAT1, CENPC, MREG, KCNJ9, INSL5, WFDC10B, SELE, NPY4R2, RBBP9, ELMOD1, CYP2J2, SMIM20, ZSCAN5C, SMIM33, NGDN, ASB12, AARSD1, CLSTN3, ZMYND15,
PDE11A, VPS35L, FAM86B1, IPO7, CAV2, TAF2, VPS25, DHDH, PRRG2, MPL, GJA10, F2RL2, SLC22A24, RRN3, ZNF790, CEP44, EXO1, SLC9A4, LINC02610, CNTNAP5, CEP85L, SEC16B, FSHB, PRPF18, EFCAB9,
ODAD4, SCPPPQ1, EPHX4, ZFC3H1, TYW2, SNRPB2, CLDN14, CLCN3, BRINP2, FMO5, ILKAP, ZNF30, TRIM26, TLR8, PALM3, ZNF718, FAM3D, LRP10, CAPN1, OIT3, TAS2R13, TMC3, PAN3, OR4E2, CACNA1C,
TNFRSF13B, HADHB, PCDHAC2, FGD5, CCDC83, ASCL3, POMP, NAPSA, ERVV-2, CPAMD8, SARS2, DEFB109B, GTF2E1, PPM1E, JADE1, OAZ3, SLC25A43, DUSP22, TTC14, AKAP7, IL36R, MYL1, CNOT8, KIF6, GLT6D1,
PMPCB, PDS5B, OR8A1, RNF20, MMEL1, SENP5, TEX11, H3-3B, RECK, ZNF133, NLRP6, CSF2, RNF212B, ZNF519, DIXDC1, PPRC1, SCN10A, BEST3, TPD52L1, RBM33-DT, KRTAP12-3, MACROH2A2, GJC3, DMAC1, EVC2,
CFAP69, SPTSSA, ANKUB1, ZNF689, TIMM9, PER2, SEMA6A, OR14A16, TMEM88, SUCO, GPR160, RAP1B, PLCB1, NLK, DAB2, DTX4, PROC, KIR2DS4, OR5A1, MRC1, GARIN1A, NOBOX, GOLT1B, RECQL, ITM2B,
ZC3HC1, FSIP2, DUSP6, MBTPS2, JAML, ABRAXAS1, DEFB110, CPHXL, DNAJB13, TPBG, CDC42EP3, DTNA, MYEF2, CLEC12B, SCYGR7, TATDN3, IL34, HM13, C6orf89, PLPPR4, TFAP2B, CSE1L, OR2B8, RPL15, INSIG2,
APOBEC3H, MAP3K19, MDFIC, CDH10, RBM46, PRAMEF15, ZNF217, CLVS1, CERS4, SEC23A, CST9, ATP6AP2, GTPBP2, PON2, GZMH, TAS2R16, RAD23B, ICOS, MPZL3, PPP4R3C, IFNA4, IFNA17, UPRT, SYNGR3
